FGFR4 (fibroblast growth factor receptor 4)
Homo sapiens, KEA3, ARCHS4.coexp library

Content: genes co-expressed with the kinase across public RNA-seq samples

Co-expressed genes (300):
A1CF, A2M, ABCC2, ABCC6, ABCC6P1, ABCG8, ACAA1, ACSS3, ACY1, ADGRG6, ADH6, ADRM1, AFP, AGFG2, AGMAT, AGRN, AGT, AGXT, AHCY, AHSG, AJUBA, ALB, ALDH18A1, ALDH4A1, AMBP,
ANGPTL8, AP1M2, APOA1, APOA2, APOB, APOC1, APOC4-APOC2, APOE, APOH, APOM, ARFGAP1, ARHGEF16, ARSL, ASGR1, ASGR2, ASL, ASPSCR1, ASS1, BAIAP2L1, BCAM, BCAR1, BPIFB2, C2, C3, C4A,
C5, CAMSAP3, CDC42EP1, CDH1, CERS2, CFI, CGN, CHDH, CHKA, CLDN6, CLUH, COASY, COL18A1, COL27A1, CORO1B, CPB2, CPN1, CRB3, CYC1, CYP4F12, DAG1, DGKK, DHCR7, DHRS2, DNAJC22,
DPP3, DQX1, DUSP9, EBP, EFNA1, EFNA2, ENTPD2, EPCAM, EPHB4, EPS8L2, EPS8L3, ERBB3, ERF, ESRP2, ETFB, ETV4, F10, F12, F2, F5, F7, FABP1, FASN, FGA, FGB,
FGFR3, FGG, FGL1, FMO5, FOXP4, FRAS1, FTCD, FUCA2, G6PC1, GAMT, GGT1, GJB1, GLDC, GLTPD2, GLUD1, GLYCTK, GMDS, GOLT1A, GPC3, GPRC5C, GPT2, GPX2, H1-0, HGD, HGFAC,
HLF, HNF4A, HNMT, HPD, HPN, HPX, HSPD1, HYAL1, ID1, IGF2, IGF2BP1, IGFBP1, IGSF1, IHH, IPO4, ITIH1, ITIH2, ITIH3, KHK, KIF12, KLB, KRT18, KRT8, LAMA5, LARGE2,
LIPC, LLGL2, LRP5, LSR, MAT1A, MATN3, MGAT4B, MLXIPL, MMP15, MOGS, MPST, MRPL11, MST1, MST1L, MST1P2, MTTP, MVD, MYRF, NACC1, NECTIN2, NEU1, NHERF1, NHSL3, NIPSNAP1, NKD1,
NOMO2, NOTUM, NR0B2, NR1H4, NR1I2, NR2F6, NR5A1, OBSL1, OPLAH, ORM2, P4HB, PAH, PAQR9, PC, PCK2, PCSK9, PCYT2, PDIA4, PDIA6, PDZK1, PHB1, PIPOX, PKDCC, PLA2G12B, PLCXD1,
PLXNB1, POR, PPP1R16A, PRELID1, PRMT1, PROC, PRODH2, PROZ, PRSS8, PSMD3, PTPRF, PYCR1, QPRT, RAB17, RBP4, RELN, RGN, RNF128, RPN2, RPS6KA3, RRBP1, RTKN, SACK1H, SAPCD2, SARDH,
SCARB1, SCRIB, SEC13, SELENOP, SEMA4G, SEPHS2, SERPINA1, SERPINA11, SERPINA3, SERPINA4, SERPINA5, SERPINA6, SERPINA7, SERPINC1, SERPIND1, SERPINF2, SLC13A5, SLC17A2, SLC17A9, SLC22A31, SLC22A7, SLC25A1, SLC25A10, SLC26A1, SLC26A6,
SLC29A2, SLC2A4RG, SLC35D2, SLC38A3, SLC39A1, SLC39A14, SLC39A5, SLC39A7, SLC43A1, SLC4A2, SLC5A9, SMLR1, SNRPB, SNTB1, SNX5, SOAT2, SP5, SPINT1, SPR, SSTR5, STARD10, SULT2A1, SURF4, TEAD4, TF,
THPO, TJP2, TM4SF5, TM9SF4, TMEM141, TMEM37, TMEM82, TMPRSS6, TRAF4, TRAF7, TRAP1, TRIM15, TRIM28, TRIM71, TST, UNC93A, VARS1, VAV2, VIL1, VTN, VWA1, VWCE, YIF1A, ZNF511-PRAP1, ZNF512B
